# Neurodegeneration with Brain Iron Accumulation 7

Organism: Rattus norvegicus
Source: Rat Genome Database disease ontology annotations
Evidence codes: ISO sequence orthology

Genes annotated directly (1):
- Reps1 (RALBP1 associated Eps domain containing 1): ISO from OMIM; ISO from ClinVar PMID:25741868

Identifier: DOID:9009152
Synonyms: NBIA7; REPS1-RELATED CONDITION
Parent terms: is a neurodegeneration with brain iron accumulation
